B cell, Ovary
Homo sapiens, CellMarker 2.0

Cell Ontology: CL:0000236
Papers: High-grade serous tubo-ovarian cancer refined with single-cell RNA sequencing: specific cell subtypes influence survival and determine molecular subtype classification. Genome medicine 2021 (PMID 34238352)
Tissue: Ovary
Condition: normal

Marker genes (4):
- CD79B (CD79b molecule): experiment (PMID 34238352)
- CD79A (CD79a molecule): experiment (PMID 34238352)
- IGKC (immunoglobulin kappa constant): experiment (PMID 34238352)
- CD19 (CD19 molecule): experiment (PMID 34238352)
